# cyba

Organism: Homo sapiens
Source: Harmonizome dataset GeneRIF Biological Term Annotations
Set type: biological term
Association: gene-biological term associations from literature-supported statements describing functions of genes
Measurement: association by literature curation

cytochrome b-245, alpha polypeptide. Cytochrome b is comprised of a light chain (alpha) and a heavy chain (beta). This gene encodes the light, alpha subunit which has been proposed as a primary component of the microbicidal oxidase system of phagocytes. Mutations in this gene are associated with autosomal recessive chronic granulomatous disease (CGD), that is characterized by the failure of activated phagocytes to generate superoxide, which is important for the microbicidal activity of these cells. [provided by RefSeq, Jul 2008] (NCBI Entrez Gene Database, 1535)

Genes (12):
NCF1, GCLC, CYBB, NCF2, GCH1, GSTA1, NOX1, GSTP1, PPARD, CYBA, MTHFR, NOX3
